Trametes hirsuta: curated Gene Ontology annotations
Source: UniProt-GOA
Evidence codes: EXP inferred from experiment; IDA direct assay; ISS sequence or structural similarity

hydroquinone:oxygen oxidoreductase activity (molecular function, GO:0052716)
- C0HLV6 (Laccase-S): enables, IDA PMID:34093489
- Q02497 (Laccase): enables, ISS

extracellular region (cellular component, GO:0005576)
- C0HLV6: located in, EXP PMID:34093489
- Q02497: located in, ISS
